neuromuscular process (GO:0050905)
Drosophila melanogaster, FlyEnrichr library GO Biological Process GeneRIF Predicted zscore

Set type: genes predicted for the term from their co-expression with genes already linked to it

Genes (110):
- 2mit (2mit)
- 5-HT1A (5-hydroxytryptamine (serotonin) receptor 1A)
- 5-HT2B (5-hydroxytryptamine (serotonin) receptor 2B)
- Ace (Acetylcholine esterase)
- Actbeta (Activin-beta)
- Ae2 (Anion exchanger 2)
- AGO1 (Argonaute-1)
- Alk (Anaplastic lymphoma kinase)
- alphaSnap (alpha Soluble NSF attachment protein)
- Aplip1 (APPL-interacting protein 1)
- Appl (beta amyloid protein precursor-like)
- Atpalpha (Na pump alpha subunit)
- bchs (blue cheese)
- brp (bruchpilot)
- bun (bunched)
- CadN (Cadherin-N)
- Cadps (Calcium-dependent secretion activator)
- CaMKII (Calcium/calmodulin-dependent protein kinase II)
- CASK (CASK)
- Cds (CDP-diacylglycerol synthase)
- chn (charlatan)
- cmpy (crimpy)
- Cow (Carrier of Wingless)
- cpo (couch potato)
- cpx (complexin)
- csw (corkscrew)
- Dap160 (Dynamin associated protein 160)
- dlg1 (discs large 1)
- dnc (dunce)
- Dop1R2 (Dopamine 1-like receptor 2)
- Dscam2 (Down syndrome cell adhesion molecule 2)
- eIF4EHP (eukaryotic translation initiation factor 4E homologous protein)
- elav (embryonic lethal abnormal vision)
- ewg (erect wing)
- eys (eyes shut)
- fred (friend of echinoid)
- futsch (futsch)
- fwe (flower)
- Galphao (G protein alpha subunit o)
- Gfrl (Glial cell line-derived neurotrophic family receptor-like)
- Ggamma1 (G protein gamma subunit 1)
- Hcs (Holocarboxylase synthetase)
- Hs3st-A (Heparan sulfate 3-O sulfotransferase-A)
- inaE (inactivation no afterpotential E)
- jeb (jelly belly)
- Kap3 (Kinesin associated protein 3)
- Khc-73 (Kinesin heavy chain 73)
- lap (like-AP180)
- Lar (Leukocyte-antigen-related-like)
- Lrp4 (LDL receptor related protein 4)
- Lrrk (Leucine-rich repeat kinase)
- mbl (muscleblind)
- mei-P26 (meiotic P26)
- mGluR (metabotropic Glutamate Receptor)
- miple1 (midkine and pleiotrophin 1)
- Nep3 (Neprilysin 3)
- Nf1 (Neurofibromin 1)
- Nlg2 (Neuroligin 2)
- Nlg3 (Neuroligin 3)
- Nrx-1 (Neurexin 1)
- nSyb (neuronal Synaptobrevin)
- nwk (nervous wreck)
- Oamb (Octopamine receptor in mushroom bodies)
- Octalpha2R (alpha2-adrenergic-like octopamine receptor)
- pan (pangolin)
- Pde6 (Phosphodiesterase 6)
- pHCl-1 (pH-sensitive chloride channel 1)
- Pka-C1 (Protein kinase, cAMP-dependent, catalytic subunit 1)
- Plc21C (Phospholipase C at 21C)
- ps (pasilla)
- Pur-alpha (Purine-rich binding protein-alpha)
- Pvf3 (PDGF- and VEGF-related factor 3)
- qvr (quiver)
- Rab3 (Rab3)
- RabX4 (RabX4)
- Rbfox1 (RNA-binding Fox protein 1)
- Rbp (RIM-binding protein)
- rdgB (retinal degeneration B)
- rg (rugose)
- Rh7 (Rhodopsin 7)
- RhoGAPp190 (Rho GTPase activating protein p190)
- robo3 (roundabout 3)
- rut (rutabaga)
- Schip1 (Schwannomin interacting protein 1)
- Sema1a (Semaphorin 1a)
- Sh (Shaker)
- Shal (Shaker cognate l)
- shep (alan shepard)
- shi (shibire)
- side (sidestep)
- Sik2 (Salt-inducible kinase 2)
- slgA (sluggish A)
- Snap25 (Synaptosomal-associated protein 25kDa)
- sNPF (short neuropeptide F precursor)
- stmA (stambha A)
- Syn (Synapsin)
- Synj (Synaptojanin)
- Syt1 (Synaptotagmin 1)
- Syt4 (Synaptotagmin 4)
- tau (tau)
- Ten-a (Tenascin accessory)
- ths (thisbe)
- Tob (Transducer of ERBB2)
- tow (target of wingless)
- toy (twin of eyeless)
- Tusp (tusp)
- unc-104 (uncoordinated-104)
- unc-13 (unc-13)
- wit (wishful thinking)
- wnd (wallenda)
